positive regulation of collateral sprouting
Sus scrofa, Gene Ontology annotations

Any process that activates or increases the frequency, rate or extent of collateral sprouting.

Identifier: GO:0048672
Synonyms: up regulation of collateral sprouting; up-regulation of collateral sprouting; upregulation of collateral sprouting
Parent terms: is a positive regulation of cell growth; is a positive regulation of developmental growth; is a regulation of collateral sprouting; is a positive regulation of axonogenesis
Regulates: positively regulates collateral sprouting
Aspect: biological process
Evidence codes: IEA electronic annotation

Genes annotated directly (2):
- EFNA5 (ephrin A5): involved in, IEA
- SEMA4D (semaphorin 4D): involved in, IEA
